Organism: Homo sapiens
Source: miEAA, NPInter mature

microRNAs (14):
hsa-miR-4327, hsa-miR-2861, hsa-miR-1256, hsa-miR-2276-3p, hsa-miR-214-3p, hsa-miR-27a-3p, hsa-miR-585-3p, hsa-miR-761, hsa-miR-379-3p, hsa-miR-155-3p, hsa-miR-369-3p, hsa-miR-325, hsa-miR-340-3p, hsa-miR-505-3p

microRNA set: PUS7
